Organism: Sus scrofa
Source: Gene Ontology annotations
Aspect: molecular function
Evidence codes: IEA electronic annotation

Genes annotated directly: enables, IEA (4):
- NAA30 (N-alpha-acetyltransferase 30, NatC catalytic subunit)
- NAA20 (N-alpha-acetyltransferase 20, NatB catalytic subunit)
- NAA60 (N-alpha-acetyltransferase 60, NatF catalytic subunit)
- NAA50 (N-alpha-acetyltransferase 50, NatE catalytic subunit)

GO term: protein N-terminal-methionine acetyltransferase activity
Catalysis of the reaction: acetyl-CoA + N-terminal L-methionyl-[protein] = CoA + H+ + N-terminal N(alpha)-acetyl-L-methionyl-[protein].
Identifier: GO:0120518
Synonyms: peptide-methionine-alpha-N-acetyltransferase activity
Parent terms: is a protein-N-terminal amino-acid acetyltransferase activity
